Organism: Homo sapiens
Source: GenCC gene-disease validity submissions

Genes (1):
- HNF1B (HNF1 homeobox B): supportive (autosomal dominant, Orphanet) PMID:20155289 PMID:23725647

Disease: bilateral multicystic dysplastic kidney
Identifier: MONDO:0019982
